Organism: Homo sapiens
Source: Harmonizome dataset JASPAR Predicted Human Transcription Factor Targets 2025
Set type: transcription factor
Association: target gene-transcription factor associations predicted using known transcription factor binding site motifs
Measurement: association by computational motif search

Genes (2500):
H4C15, CHRM2, H3C7, ISY1-RAB43, RGPD3, CRLF2, NUBP2, HLA-DQB2, SRRM5, WDHD1, TIA1, OPN1MW3, FOXP1, SOCS4, IL1RAPL1, FMO4, PARP8, H2BC4, OR5K3, ERMP1, SPPL2A, ANKRD37, SUPT16H, ATP10B, H2AC11,
PCNX4, APCS, ADGRB3, DNAJB12, INKA2, ARFGAP2, ETF1, CPA4, ZNF484, ABCA6, FOSB, ZNF45, COX14, SLC39A13-AS1, NAA20, SMR3A, UBE2Z, ACOT9, KIAA0825, PSPN, RMP64, MYF6, PROC, UTP6, PRORP,
MYBPC1, ZNF620, ZNF619, GLRA3, EDC3, DPP10, DBF4B, DDX20, PFDN4, OR4F17, ALG10B, MPZ, RNASE7, PDE4D, FXR1, PCSK5, TNFSF13B, TM2D3, PLCB1, PRR20E, SLC25A4, BUB1B-PAK6, GRWD1, MRPL37, COL21A1,
OR5B12, TLR1, UGT3A2, PTGR2, CRACR2A, LIPH, IQCF3, JPH3, AKAP9, DNAJC24, DCDC1, GALNT6, GPX3, DDX18, COG4, OR8G1, EFCAB13, CLEC12A, DSCAM, NDUFA5, TPT1, VPS54, H3C13, ARFIP1, KRTAP2-3,
KIF3A, ZNF615, TYW5, CLDN10, ADAMTS10, GDNF, TAS2R8, ZNF30, SLC38A3, TOX4, NEMF, MAIP1, PARS2, CCNB1IP1, CTBS, OR2M3, DNAJC9, IFI16, RAB3IL1, DCAF11, BTN3A3, TMEM272, SPATA31A1, ZNF550, LCE3C,
VPS13C, SHOC2, FOXR1, PRR3, COX20, PRAMEF14, LRIT3, GPR42, RPS20, PCDHA10, FAM174A, ATXN7L3B, OR2M2, EPCIP, KRT12, GGPS1, SLCO1B3-SLCO1B7, ASDURF, CDC5L, CENPF, PLEKHO1, PRRG2, VAMP7, SFI1, OCLN,
KRTAP6-1, DEFB4B, HNRNPA1L3, CEPT1, DRAM2, CNGB3, DMTF1, SDE2, UCHL3, FKBP1C, KIF2B, MAP3K13, TCEAL6, C1D, PPIAL4E, C4BPA, DIRAS3, STEAP4, ALDH1B1, MRPL30, COL3A1, SERINC3, MRPS23, ZNF564, C2CD4A,
SLC40A1, NLGN4Y, GPR34, MYT1L, ARHGEF38, MBTPS2, OLFML2B, ZNF737, PCDHGB1, TAF1L, PLPPR3, PCDHA4, EPYC, IFNK, LCLAT1, SPRR2E, CEP83, H2AJ, TSLP, TXLNG, PGAP1, OR6C3, OR51I2, PCDHA13, MED12,
HOMER2, HLA-E, HESX1, APPL1, GPHB5, NOL6, CT45A10, HERC6, RNF212B, STOML3, ZMYND8, JMY, FRMPD2, UNK, CETN3, ATXN3, ZNF674, NOA1, POLR2B, SENP8, EXOSC4, ELOVL3, RIPK4, FEM1C, KLHL13,
MCRS1, PRPF40B, P2RX7, TGFBR1, PPP1R26, YPEL1, FBXL15, LGALS3, PPM1D, MMP12, EOLA1, TLR6, FXYD6-FXYD2, SLAMF7, KTI12, H2BC9, ATF6, RPS4Y1, KBTBD8, OR5I1, ABI2, RPL11, OR4F6, ZNF366, RNF7,
ARHGEF26, PRR32, RNLS, TEX26, SDCBP, TEX2, MSANTD3-TMEFF1, TRPS1, PNISR, FAM90A10, FAM90A19, OOSP2, PIK3CA, KCNA10, KLHL9, ZNF577, RORA, BRINP3, USP30, PPIP5K2, GIN1, POPDC3, CPSF1, ZC3H13, GNAO1,
OR4P4, FAM178B, CD3E, SELENOP, ARSJ, MTMR9, NUP107, TRIQK, CCDC149, TNN, SPINK13, SEC11C, NUDT4B, DPPA3, OR10H2, SETD4, PTPN18, FZD6, CCDC169-SOHLH2, SLCO6A1, ZNF391, FAM209A, SOX30, PTCH1, FYRD1,
ETDC, FOXD4L3, NFKB2, OCM, HOXC10, TTK, DHRS2, CCDC152, ZNF723, OR2L13, FYCO1, PCDHB16, BNIP2, ZNF257, CACNA1C, FBXW11, TMEM71, NDEL1, BTC, THG1L, SRR, KRTAP11-1, OSBPL10, NT5E, CZIB,
DSPP, NIFK, SND1, NADSYN1, DHCR7, ZNF474, ZNF475, OPRPN, DCAF1, ADH7, KLHL8, PELI1, SH3BGRL, HMGN5, PRSS58, GDF3, PMEL, COL4A6, COL4A5, SLCO1B1, ACTBL2, OR10G8, MMP7, ZNF175, OR10G4,
OR2L2, MT1H, MED23, DLC1, CALCRL, GNG11, CYP2E1, SLC9A7, PTHLH, GPHN, ARL15, FARSB, RPL10L, WDR45, SNRPG, ZNF883, OGFOD1, KRTAP5-3, VIRMA, ZNF596, PFKM, MS4A4E, IMPG2, GLRX3, LRRC72,
B4GALT3, CPLX4, GRK6, ZFP14, HELT, NXT2, TAFA4, CPSF6, TRIM64C, GRHL2, POLR1D, PCDHB10, PCDHGB2, RPS12, SMIM26, H2BC5, ZNF426, MMP15, HEATR1, MXRA8, TMA16, KRTAP13-3, MRPL1, SIPA1L2, NOL11,
OR52B4, WAS, GART, ANKRD45, TMEM170A, RBM15, ZSCAN30, ECHDC3, SMIM30, FERRY3, OSR2, SPART, GCNA, MUL1, DBT, TERB2, SEPTIN14, POLR3B, CASQ2, AMY2A, ATP13A5, UBE3B, CREB5, RBMY1D, H2BC13,
ZEB2, MYO3B, PXMP2, CKS1B, SHC1, TAS2R7, CFAP47, KCMF1, CRISPLD1, POLR3C, KLHL40, GRIA4, NENF, PNKD, PRKAB1, CBL, OTOR, MS4A6E, LHX9, IFIT2, ASIC4, PLK4, TAS2R41, PIGBOS1, CCDC186,
KLHL15, IRGQ, PEF1, PRAMEF13, ACKR4, P2RX1, OR51A7, CCNL1, NDNF, ID2, DEFB115, INTS1, GOSR2, FKBPL, CSP2, LRRFIP2, SLC18A1, SYNPO, PPID, MRPS10, OR4F15, PLPP6, ZFHX3, AAGAB, MYOM1,
OR4N5, TMPRSS11F, PLBD1, PPIAL4D, PPIAL4G, RBM7, RCC2, STAU2, ASB17, ERAP2, ADAMTS5, GPX5, SPAG8, COL10A1, RTTN, PPP1R1A, HEXA, PSD4, PGLS, ADSL, LY6E, TOR1AIP1, CDH4, PLLP, MRPL39,
FRRS1, SWI5, TAS2R10, COMMD6, PTGES3L-AARSD1, PTGES3L, RUNDC1, GFI1B, TROAP, REL, PPP3CC, OR4F29, OR4F21, OR4F16, JCHAIN, KRTAP5-10, CLDND1, BFAR, PARN, CRBN, SLC16A7, STRIT1, PIK3AP1, ZBTB2, UGGT1,
PIGC, CLN5, MARCHF11, SMIM18, FNDC7, EMILIN2, HTATSF1, MBL2, VCPKMT, PAIP1, TTLL1, SPATA1, SARNP, PSMC5, TRNT1, CARD16, KCNN2, LOC102724023, OR10AD1, AMIGO2, CNTN3, LRRTM1, FBP1, OR4A47, ERLIN2,
RIPOR2, SYTL4, FAF1, PLCXD2, STBD1, PDLIM4, ZNF518A, PNPLA7, CLDN24, CENPN, STX4, MED28, OR6C70, IGFL4, GPR82, TLR8, HEATR5B, ZNF266, RIC3, ZNF655, MTCH2, NOX1, SLC34A1, OOSP4B, ZC3H8,
SMC5, CAV2, MTNR1A, TAF11L2, OR12D1, OR13C3, NUMB, ADGRG1, HIVEP2, PDHX, PCYT1A, PYHIN1, ATP5MC3, IRAG1, MVP, HNRNPUL1, WDR20, HSP90AA1, SLF1, MDM2, MROH2A, ISCU, OR2A25, MMP26, COX15,
CD163L1, MICAL2, LETMD1, AP1AR, SPRY1, ERICH2, SCN9A, SEMA6A, TMEM69, RO60, PRL, IFT43, GIMAP1-GIMAP5, TACC1, CHRDL1, SERTM1, GDE1, TASP1, ABHD16A, CLEC16A, VN1R1, BRIX1, PLAC1, SIL1, RPS27A,
SIN3B, STX7, IYD, ERLEC1, ARHGEF12, PRRT1B, PDE6H, FBXO40, METTL25, PHF23, PGM1, ITGB3BP, SRP14, GOPC, OR2T33, STPG4, SUGT1, PCDHB9, CLDN12, FBXO15, CDK18, RBM33-DT, PXDNL, CEP162, SERPINE3,
GRAP2, ZNF791, ILKAP, ELAVL2, SERPINB2, LMO7, LAMB4, KCNIP4, PIK3C2A, NUCB2, MAP4K2, CADM1, SLC25A36, CNRIP1, ZFP42, NUP155, NVL, MRPL10, LRRC46, XCL1, RNF43, DNAH14, CYCS, TRIM60, YKT6,
FABP7, KCNJ8, TAF11L14, KYAT1, MTMR6, AHSP, TP53, TPP2, PTGES3, SLC6A1, PROK1, MARVELD1, UGT2B10, MITD1, GSTA3, TMEM161A, OMG, OR4K17, KCTD3, RSPH4A, ATL1, PJA1, NAA60, SEC61G, ALKBH1,
SLIRP, DLL1, MAFF, RASSF8, BMX, VWA2, CWF19L2, CYGB, GUCY2C, DMGDH, PCDHB11, FAM234B, IL9, MAGEE2, OXR1, ZSCAN18, SLC26A5, LGALS16, RRAD, NKTR, OR13C2, MC2R, EPB42, POLR3H, AGPAT4,
CALCR, BYSL, MED20, POSTN, SPINK7, HOXC9, MYH15, NEK1, CFC1, ANKRD49, MRE11, CELF2, MTF2, ZNF83, ID4, INMT, AURKAIP1, BHLHE40, PPP1CC, HHLA1, RBP3, USP47, SNRNP27, APH1A, SGCZ,
EPX, NPIPB13, TRPC6, COPG1, RAB2B, IAPP, KIR3DL3, CASD1, COQ5, ZNF521, FAM107B, VEGFD, DPM1, MOCS3, DUSP11, OR4C16, MS4A12, SPATA20, PROK2, TUBD1, CCDC97, MSH5, WTAP, MMADHC, KAT7,
VCF2, REXO5, SELE, DNPEP, ANKS1A, TAF11, AMPD1, OR8B4, ELAC2, DUSP12, DTWD2, GLYATL3, ZNF705A, STK39, LACTB, LBHD1, ZIC3, UBA3, PCDHA3, PCGF3, CLEC1A, ZSWIM3, HADHB, RNASEL, DUS2,
PRAMEF8, TMEM132E, C1S, HOXA1, SPATA18, CCDC177, VSNL1, MINDY3, ACADM, YTHDC2, FUCA2, SNRPB, HOXC6, NECAP1, SLC35G6, LSG1, TGDS, CA8, CENPL, DARS2, NEUROG1, SAMD9, GPR149, SOD1, ZNF879,
PAGE5, TAS1R1, SCN3B, CITED1, CT45A7, PRDM9, SPACA1, EIF4G2, PTDSS1, MTERF3, TACC3, TRIM39-RPP21, NLRP2B, ABCE1, LRTOMT, VPS25, IL22, CAAP1, ZKSCAN2, CEMIP2, CORO7-PAM16, PRSS48, MRPL47, NDUFB5, CASP8,
CXXC4, TAAR6, RESP18, CLDN23, TAS2R42, VPS41, SPATA31A6, SPATA31A7, SPATA31A5, LIPT2-AS1, PLEKHM3, CCDC185, ADAMTS19, TRO, RAMAC, NPHP1, ATXN1L, TELO2, DCAKD, SLC22A9, EBF1, CLRN1, CRK, KCNAB2, FZD1,
GBA3, PAMR1, ZBTB26, MTRF1L, CCDC172, XAGE2, AGO1, ELMO2, SMIM29, IL23A, KIAA0408, BAG4, LCE1E, SLC4A4, CNOT3, NSUN7, F9, ADPRM, ESPL1, SRRM2, LIN37, MBNL2, CFH, SLC35F6, CENPA,
DCUN1D1, ERLN, PSME4, MANEA, CSAG2, TIMM10, FER, TMPRSS4, FMR1, PBRM1, ATOH1, CACNA1A, LSAMP, NSF, FLRT2, KANSL1L, ARMC3, TCF23, POGLUT3, CDK20, OR2K2, CT45A8, TXK, CILK1, FOXD4L4,
OR6T1, TMEM106C, TAS2R60, JAK2, GATC, TRIAP1, KRTAP5-2, RNF138, CLVS1, BAAT, NAA30, ANKRD44, ERGIC2, OR9K2, MTERF1, RPS26, PSME1, SPTA1, SERPINB8, COMMD3-BMI1, UGT2B28, PITRM1, LDHD, ITLN2, AGR2,
INPP4A, AWAT2, FANCM, GALNT15, LSM10, KRTAP19-1, LETM2, LYRM1, OR13H1, APOBEC1, DDB2, COBLL1, ACOX1, SKAP2, KCNJ2, PACS2, TM9SF2, SENP1, PFKFB2, HMSD, HSD17B13, CACYBP, CDKN2AIP, ZC2HC1C, ZNF396,
PYROXD1, MYRFL, LAPTM5, KRTAP10-6, PARD3, GLS2, RPLP1, MEAF6, ZNF735, GSTM1, SYNE2, ZDHHC2, ESRRB, EDN1, TCEANC2, MAPK8, MASTL, HSPBAP1, CTSV, AFDN, RBBP5, ADAT3, PCDHGA1, BLK, MTFMT,
LIN9, OR2B6, PCGF5, ANKRD42, RBMS3, MIURF, UBE2U, EIF2S1, ATP6V1D, MRPL40, FBXO38, SEPTIN9, OR10A4, FABP2, GOLGA8S, GOLGA8F, TTC8, PAPOLB, CHIA, ARHGEF7, ATM, GJD3, R3HCC1, DNAH6, HSD3B2,
PTPRQ, OGT, BET1, HLA-DRB3, SPIN2A, DDX47, CLEC1B, NFATC4, PCDHGC3, CRIPT, GUCA1ANB-GUCA1A, DEFB105A, GKAP1, OR5AL1, CASP4, CRYZL1, ALAS2, APBB1IP, ERO1B, AVPR1B, GTF2F2, SNRPA1, PLK2, OR10D3, RFXAP,
KASH5, NSRP1, GIMAP7, HNRNPH3, PAX4, PCDHB15, SOS1, SIKE1, TTR, ZNF85, BCL7A, LRIT1, GCM1, AMY1B, NPFF, NUS1, N4BP2, NDUFA2, FBXL4, OR8U3, GPX2, TBC1D19, SMC6, RPSA, UBASH3A,
MYLK3, KCNMB3, THEMIS, ADAM20, VPS26C, ZNF827, OR2Z1, SYCP2, MRPS11, MRPL46, APOOL, BEST3, LRRC31, ARL14EPL, KLRF1, TBX3, OR2B2, PCDHA6, TEKT1, CCDC18, PM20D1, SPINT4, RARS2, ORC3, BORCS7,
OR51V1, TNIP3, ARPC3, EYA4, USP45, OR13C5, MYPN, MAMDC2, SPTLC3, COL17A1, SLC6A20, ETS1, RPL29, PERP, CLRN2, SCG2, GINM1, FGF5, STPG2, PAK4, CD5L, HPR, TMEM61, NLRP4, GATA3,
DCTN6, TENT2, TXN2, CFAP58, DAZAP2, PRKAB2, PSMC1, SERPINA2, PDE2A, SIPA1L1, CDH19, PIMREG, KRTAP5-7, RB1, DRAM1, HFE, WDR26, LPXN, UHMK1, TJAP1, RFLNB, PCNX1, SLC26A4, LRRC15, INTS10,
GPATCH4, MRPL49, FAU, ANKAR, CCR3, HELQ, MRPS18C, NDUFC1, TRIM69, TCEA1, RNF148, INIP, AP4E1, NPNT, FOXD4L1, KRTAP10-1, KRTAP10-5, TNFAIP8, NRAS, TRAM1L1, RPL15, FGF9, ZBED8, PDCD4, TRIM26,
ZNF782, SAMD9L, CNOT2, NEGR1, ZSCAN16, ATP6V0A2, DEFB103A, HERC3, BRMS1L, CCSER2, KMT5B, GZMK, HIGD2B, BBS4, WDR36, RBM47, NUP62CL, DNAAF6, FICD, FBXO39, PCDH17, WSCD2, RAB30, DEFA5, IL36RN,
LILRB1, POLE2, COX10, IRF1, DGKB, LRTM1, SLITRK6, SF3B3, CALR3, TAL1, SPAG1, LRRC25, GBP7, NR4A2, COPS8, COX7B, LAS1L, AGR3, POLN, HAUS3, TNFSF18, MKRN3, TSPAN32, NPIPB6, HERC2,
RAD52, ERC1, IER5, SENP7, MYO1H, NRK, CFHR5, IRAK1BP1, SARS1, OSBPL1A, CPE, RAB40A, DEFB103B, DIDO1, SERF1A, SERF1B, PAGE2B, GMNN, NAP1L1, ENPP3, CTAGE8, PCTP, TET1, SPCS1, IL1B,
CIMAP1C, REDIC1, RPAIN, BMPR1B, PRKCA, TGFBR2, SNN, ANKRD30B, TEX28, TKTL1, SRSF3, LRATD2, CD48, SPAG16, CNTD1, COA3, ZNF322, TMEM214, CARHSP1, HAPLN2, PRR23D2, SOSTDC1, KDM8, NIPSNAP3A, PCDHGB7,
RPL21, MTCL1, WDR27, INTS14, ALS2, MCF2L2, CDX1, ZNF274, POC5, ZNF541, SERPINI2, ATP9A, TIGD4, LRR1, MIA3, OR2M7, HSPB9, KRTAP19-5, POLK, SETD1B, SPTB, ZNF221, PDP2, RDM1, SLC33A2,
PCDHGA12, NEDD9, LMOD1, H2BW2, ST6GALNAC5, AKAP17A, BHLHE22, SKA2, GPR35, SMIM17, COMMD10, KRTAP4-11, MSX2, NARS1, CCN6, GMIP, CSRNP1, RPS3A, ITGA7, BLOC1S1, LCE6A, TBX22, TEK, PTGES2, BFSP1,
DSTN, SYF2, PRPF38B, GTF3C3, CAPN10, APOBR, PDE7B, USF3, CHORDC1, TIPRL, PDE5A, PSMD3, SLC25A17, ATAT1, ARID4A, ARMH4, OR5M1, OR8H1, NDST4, FOXN2, MMGT1, SMIM44, STX3, OR10V1, SLC39A10,
SNW1, FAM163A, LUC7L2, H2AC14, SLC38A2, TMEM230, TIRAP, KRTAP9-2, IL17F, ATXN7, RWDD2B, PUS7L, RBMY1F, RBMY1E, IBSP, ZNF707, LRTM3, GEMIN6, KRTAP25-1, LSM4, DACH1, PMPCB, WDSUB1, ANKMY2, ANP32E,
PM20D2, TRIM11, IRAK4, OR2T5, LZIC, NMNAT1, OPN5, IGHMBP2, MRPL21, OR5D18, DCLRE1C, MRPL54, MAP2K5-DT, RPL35A, OR5T3, AUH, STK36, RNF25, TEC, OR1L4, FAM229B, KCTD10, HLA-DMB, OTUB2, HS6ST2,
BTRC, FASTKD4, GARRE1, CYP4Z1, ABCG2, SART1, EGFL7, TTC33, ZKSCAN3, RASAL2, ZNF205, MRGPRX4, SLC23A1, KPNA2, CD83, CABIN1, RPL30, UMAD1, GPR85, OPHN1, SCYL2, LTV1, SLC2A13, OR4C6, PPIAL4H,
PRR11, FUCA1, MIS12, PKM, DET1, CPNE8, HPS1, ANGPTL1, ZSCAN9, KIF5C, SSR2, OARD1, DNAJC28, TAF11L13, GUCY1A1, REG1A, OR51Q1, SEPSECS, PYCR1, ANKH, TMEM138, CYB561A3, LRRC63, GDAP2, WDR3,
DBF4, SLC25A40, SPINK5, GEMIN2, YIPF4, PROCR, SETD2, CDKN3, RPS14, ASXL2, POU2AF3, PCLO, TMUB2, ETV5, CDIPT, YIPF1, BCL2, MAGEB4, RBM22, PLAA, KDM4D, CWC15, ERI3, PRH1, NECTIN4,
GRM8, RBPMS, HTR2A, H2AC1, ZNF404, SFTPA2, OR4N4, OR4N4C, TMOD4, CYREN, ENO4, LNC-LBCS, IL26, ACSM3, CSNK2A2, KLRC3, PCDHA12, HPGD, USF1, THBS2, TMEM72, PDAP1, BUD31, ZNF560, CUEDC1,
MON1A, WBP11, ITPKB, TMEM191B, ZNF215, KLK8, MB21D2, CITED2, TMEM63B, UBE2A, ITM2B, CEP290, TMTC3, TMEM25, PRR15, DHX8, CD209, PRKAA1, RFX4, COX4I1, KRTAP20-1, MUC2, ALYREF, MCM6, KALRN,
PIF1, BLTP1, NCDN, RFX6, CHMP2A, NEB, RHOB, TM7SF2, FSTL5, EMC2, UNC50, COA5, SLC3A1, PFN2, PF4, ELOF1, RNF115, RPS6, CRB1, TTC12, TMEM202, ARID1A, HMGA1, EEF2KMT, MS4A10,
FBF1, TSSK2, CFAP61, ABCA10, ZSCAN5B, MYO1B, TINCR, PEDS1, PER1, SMPDL3A, RBM28, SLC4A8, CRISP3, SCAND1, MYLK4, MAN2B1, WDR83, PCDHGA5, RFPL4B, MTIF3, S100A1, FLOT2, SLC19A1, SIVA1, DDX42,
MLH1, EPM2AIP1, VSIG8, DHRS9, ING1, ODAM, ERG28, OR3A3, WWOX, KCNK5, EXOC5, ITPR1, MAN2A2, CLU, TMEM156, FOXL1, QRSL1, RGS20, NDUFB8, HOXA11, NUP62, WFDC11, CCDC47, PRMT9, BBS10,
STK16, GLB1L, ATP1B1, TARP, GAPVD1, CARD6, ZNF654, SLC17A1, CDC23, PKIG, CCZ1B, ADAM22, SUPT5H, RPS16, ERCC5, OR2D2, CCDC112, MAGEB18, ENOX2, ACP5, PPP1R17, CCNE2, SLC20A1, TBX5, MOB1A,
ABCF1, TMEM42, GTF3C2, KRT77, SPRR2D, LZTR1, RHBDD1, FUBP3, SLC4A5, SSMEM1, INTS2, ARF6, RFTN2, PPP1R21, MTIF2, RPL31, GID4, ATPAF2, DDX53, TAAR1, WBP2, OR4K15, ZNF506, GNRH2, MINDY4,
PRSS2, TCTA, ZNF217, MASP1, SPANXB1, ATP8A2, ZNF320, SLAMF6, CDKN2C, PEX39, CCDC51, TPD52, MCUB, GP2, PLPP1, PA2G4, ULK4, ASIC5, PTPRU, SLC16A12, GRPEL2, LCE4A, SIGLEC10, PEX12, REEP4,
DCAF10, HSFY1, ZNF562, OR52J3, PSMB4, MRFAP1L2, PLAC9, SERPINB10, TRAPPC3L, OTOL1, PIK3CG, OR2A1, SNRK, FREM2, MISP3, ZNF225, SLC10A6, COX6B1, UBXN11, CD52, MAD2L2, TIGIT, H1-6, ZNF160, ASCL3,
ARMH1, NLRP10, SSTR1, RASSF7, LMNTD2, LSM14B, MAB21L2, BIVM-ERCC5, BIVM, POGLUT2, DOK3, FAM186A, OTP, NME7, BLZF1, CCDC157, CNN1, MT1X, KLRC4-KLRK1, KLRC4, CCAR2, BNIP1, PTPRG, GPRASP1, DAZL,
H2AC4, ZNF582, CR1L, TMX3, CCDC102B, PCDHGB6, TMEM183A, LINC02762, ESRP2, ZNF804A, CHCHD1, DORIP1, HTR5A, TRIM29, NFIB, NAGK, SETD3, BBIP1, SEMA3A, DNAJC27, TECTB, PRPSAP2, SPIC, OR12D2, GLIS2,
SEPTIN8, GPRC5C, IL27, CLVS2, ZNF365, ANKRD31, TNFRSF11B, ZNF81, MCM5, PDE6C, CLEC7A, PI15, COPS2, GALK2, RPN1, NME5, CIART, ZMYM6, PALLD, GCNT7, MKX, DOK7, JTB, DENND1A, HAS3,
CCL5, ZEB1, RHEBL1, TAFA1, MECP2, LRRTM2, FAM76A, DCTN5, PALB2, MTAP, ASB4, NEK9, OR4S2, LMLN, DRC9, TAPBPL, NDUFB7, MOSPD3, PPM1B, LRFN1, TRMT10B, RWDD1, ZSWIM4, BBS1, INTS4,
DEFA1B, DEFA3, DEFA1, TMEM129, RNF145, IWS1, CSNK1G1, ZNF554, ZNF695, ACTR1B, IL36A, POLE, AGMO, DDX5, NMBR, RPS4Y2, VTA1, PCDHB13, DNHD1, MYH4, CASP12, EIF2S2, PPP1R2B, BLOC1S5, PARPBP,
NUP37, SPATA31C1, PALS2, PON3, DZIP1, PLEKHA6, EXOC4, FTHL17, ZNF17, TRIM24, IL1RAP, OR8B12, NPR2, KIFC1, GPR135, SEC14L2, CYP2A13, SYK, MFN1, CTXND1, NCAM1, CCDC59, CTAG1A, WWP1, PRDM13,
ARHGEF33, N4BP2L2, AK4, DHX29, MTREX, SPSB2, CSDE1, XAB2, PET100, ASF1A, MED10, CNIH4, SH3GL2, NR4A3, SUCNR1, CNTNAP1, STMND1, DEFB132, TARBP2, CDC25A, RYBP, TNS3, OR2T12, CREG1, PGK2,
MCOLN2, SYTL2, GUCA1C, SPTSSA, TMC1, OR13D1, TBC1D7, NIF3L1, PPIL3, KRT28, MATCAP1, ZCCHC17, SNRNP40, CCDC88C, GCN1, COG3, KIF2A, MT1F, BLMH, CCL2, DEFB128, DOC2A, MCIDAS, TMPRSS2, PXYLP1,
FPR1, CENPK, TNPO1, TRAPPC4, RPS25, TMEM267, G2E3, SESN1, CEP57L1, LMAN2L, ARHGEF28, PCDHB8, COPB1, ZGRF1, SLC25A38, ACSBG1, OR11H7, SPAG6, IL5RA, ZNF107, SPATA19, UGT3A1, ANKFY1, SCCPDH, GABRA5,
ZUP1, PNPT1, ZNF417, NTN1, KCNE1, TMEM185B, RTN1, DNASE2B, DSN1, GPR161, IQCF2, LAX1, CALM1, FERD3L, EID2B, XIRP2, LNPEP, MRAS, ORMDL2, CSTA, DISP2, MAP3K4, NECTIN3, C4B, C4A,
MBD4, ELP4, IMMP1L, LRRTM3, NPIPB3, NPIPB4, CFAP107, ST8SIA5, SNAI1, TRUB1, FAM131A, DYNLT1, SYTL3, TAF1D, MED17, TMEM176B, PODXL, DCAF8L2, DGAT2L6, KIAA1210, UFC1, EFCAB7, CHCHD2, COMMD3, TOP2B,
MEN1, MRPL24, FCF1, AREL1, AIF1, BMP4, PPP2R3C, SENP2, KIFBP, TMED7-TICAM2, OR13C4, OR5B3, MRPL33, ANKRD46, NAF1, KDM2B, CGB1, PROB1, OR10A3, CASKIN2, ZNF212, TGFA, FN1, ACRBP, ITSN2,
FAM180A, CTSO, GSTA5, ZNF490, RSL24D1, SNAP23, ZNF106, EHF, XPOT, ALX1, SDHC, COPS3, MRRF, RBM18, OR8J3, NOL9, PHTF2, MYO6, A4GNT, AMBRA1, ENG, ADCY6, RPS6KL1, SPINDOC, RLN3,
MNDA, PHC3, PKN1, SIRAL2, HECW1, RGS21, SON, MAP7, FLAD1, TMEM209, STEEP1, PDE8B, CYBRD1, TAF11L7, FABP1, MYBPC2, ANAPC5, RNF34, EXOC2, TMEM186, RPF1, PRSS38, PMM1, PSMD11, RBM25,
FAM120C, IL13RA1, CGRRF1, PLIN1, BDNF, EIF2B5, TCP11X1, OR6N2, ANAPC16, DEFB131B, DEFB131A, MEIOC, ECM2, ADM, PROSER2, LMNB1, DDI2, LCE1F, ENPP4, BTBD2, KRTAP5-1, MSH2, KRTAP5-11, TEKTL1, ZNF738,
MEST, LEPROT, USP18, FBXO5, ANKRD34C, OR1S1, AP2M1, RNF214, SH3YL1, LTA, DKK1, PSMD7, TTC19, ZSWIM7, OR2T10, PRRG3, HEXIM1, CIPC, OR4K3, OMA1, DNAAF3, OPRM1, TLE6, RTRAF, KRTAP20-2,
DUSP5, STAB2, DPEP2, GPATCH11, INPP1, VMO1, CYB5R2, PPWD1, PRPH2, ACOX3, SREK1IP1, PIAS2, BAX, SMURF2, GPRC5D, ZNF397, PCDHB7, PTMA, ACOT8, WDR44, OR10G6, GARIN1A, STIP1, BCLAF3, MT2A,
ARL13A, YY1, CEP128, WNT8A, MPHOSPH10, CCL11, MCEE, UBE2NL, BRDT, KIR2DL4, DUSP18, LGALS14, ADGRF1, ZNF516, REP15, CYP11B2, KRT76, SLN, TENM1, SPNS2, BOD1L1, SCYGR4, TXNDC11, LYPD4, ERBIN,
CCDC77, KDM5A, ABCC9, DEPDC1B, GRB14, SEMA6D, PPFIA2, OR2Y1, PDE6D, KRTAP9-8, KRTAP9-4, CEP41, TTLL7, OR4C3, CUEDC2, POC1B-GALNT4, SETMAR, CLCN3, SBNO1, INA, NT5C2, PTGER1, FOXJ1, CADPS2, KRTAP9-7,
VPS53, B4GALT6, IFNG, CDC42SE2, RNF32, FAM90A17, FAM90A16, FAM90A9, FAM90A8, FAM90A18, EBF4, MS4A6A, KRTAP9-6, TRIM15, ZNF878, SMR3B, SF3B4, SRI, HAO2, RHOBTB2, ANTXR2, PGM2, JAML, CUL4B, OR5K1,
KRT79, COL28A1, SPHKAP, GPS2, SMIM10, THAP6, KIR2DS2, SPATA31G1, GLRX5, GANC, BRIP1, ERH, SLC39A9, SLC38A7, CDC14A, KRTAP8-1, VPS4A, EFCAB11, TDP1, PATE1, CERS6, FGFR1OP2, INTS13, CLNS1A, ICAM3,
CCDC107, CDC25C, LCN15, OLFML3, TMEM106A, OR10J1, ZNF202, FPR2, DNAH2, THRA, CENPVL1, SLC8A1, LEKR1, GPRC6A, SESN2, DCSTAMP, SLC7A6OS, PRMT7, WDR13, SLC22A11, OR6C4, MYL5, NUP160, OR6C76, OR10W1,
AQP4, TMED3, DMAP1, BTN3A1, COA6, OR11H1, METAP2, OR11H12, SMOC1, IDS, LTN1, TBC1D3I, RBM42, CDCA5, ZFPL1, PITPNC1, KCNT2, EHMT1, PACSIN3, DOP1B, DERL2, TENT5C, MRGPRX1, GRIPAP1, SLC35G2,
RFC4, FAM228A, FBLL1, PPA2, ZNF229, TYRO3, ATG12, TMCC2, CHIT1, RPP30, RIOX2, PYCARD, LRRIQ3, FPGT, FPGT-TNNI3K, OR52D1, TMEM35A, KHDC1, TECTA, CSE1L, RABEPK, MEIS1, ANXA5, SHLD2, SENP6,
SAXO6, ARPP21, PTPMT1, REEP3, ZNF324B, DNTT, SLITRK2, SLC13A4, ADISSP, OR52E2, KLHL6, SIRPD, ZNF470, ATP2C1, CBR4, OXLD1, CCDC137, SGPL1, MLLT11, DRAXIN, FOXB1, PACRGL, PUM1, UBE2K, KRTAP19-4,
MND1, HAUS5, TGFBRAP1, FAM90A23, FAM90A7, FAM90A12, FAM90A11, FAM90A24, FAM90A22, BRD8, KIF20A, ZNF124, ZNF248, RIMS4, UROS, BCCIP, LAMP2, FAM209B, DDIT4L, NFE2L1, KRT5, KRTAP21-1, LTC4S, HCRT, BZW1,
SVOPL, NLGN1, SERPINA6, RND3, UST, PCMTD2, AASDH, TMEM17, LTA4H, DLGAP2, BCL11B, FRG2C, NPRL2, CYB561D2, RNPEP, OR6P1, RNF185, ZNF471, DCN, FAM217A, PLET1, CLDN20, KRTAP4-6, GGCT, DAD1,
VPS45, SDAD1, RALB, SNRPD3, GUCD1, GRIA1, DUSP19, NMI, ATP6V0B, CCL20, FBXL5, ZBED11, APBA1, GALP, OR4L1, RNF150, ALKBH6, CCL4L2, EPCAM, SHCBP1L, CDT1, RRS1, PRAMEF10, ZNF689, PLEKHA1,
SH3GLB1, SLC2A9, EQTN, ZC3H4, ARHGAP24, S100P, GPR158, TTC17, PTGFRN, CBLN2, EPHX1, TTC23, TNIP1, ZNF816-ZNF321P, ZNF816, WSCD1, KISS1, KLHDC2, PHKA2, SMU1, TRDN, TMEM258, FEN1, TEX261, SRF,
PPFIA1, SPATA2, TCEAL7, CKMT1A, CKMT1B, OR8B2, ACOXL, SNX15, MAOA, FCGR2B, TBPL1, S100G, MLLT1, ZC3H18, ANKEF1, ZNF699, BANF2, OR51L1, SPX, DNAJA3, NISCH, SLC30A4, PRCC, SPTLC2, PTP4A2,
SART3, GTF2H2, SLC6A13, BTN2A2, RRAGB, GUCY2F, LIG4, ABHD13, ZNF552, PLD3, ZNF263, MGP, DOCK7, FOXR2, OAS2, PLA2G4A, TRIM16, LURAP1L, SOAT2, LARP1B, CYP21A2, SAP30BP, RECQL5, POMK, SYS1,
CPB2, CPNE4, CALB2, CD7, FARSA, CADM3, INHBE, CDC7, SLC22A10, CH25H, PHIP, ATF7, LRRC8A, PAX1, SMIM8, TUBG2, GALNT3, TSHZ3, CFAP74, ZNF75A, SLC37A3, MYOF, DNAJC21, TRDMT1, OR56B1

Gene list: ETV2::HOXB13
Link: https://jaspar.elixir.no/matrix/MA1943.2
